Organism: Homo sapiens
Source: Enrichr library Rummagene signatures
Set type: gene sets mined from supplementary tables of open-access papers
Resource: https://rummagene.com/

Labelled down (294):
PERP, RPS14, RBMX, SULF1, H1-1, SPRY1, NOP10, ISL1, ZDBF2, ANGPT2, PCDHA10, TIMM17B, IFITM3, DACH1, PRELID3B, TUBB2A, PAMR1, CHMP2A, SPINK5, SPOCK1, RDH10, RPL39, SPON1, MFAP4, SAA1,
SMARCA1, PDGFRB, MMP2, RPL36A, CDCA4, RPS4X, SIX1, RPL24, FAU, DYNLL1, LGI1, NLRP2, ATP2B4, SERBP1, RPL27A, TLE4, HNRNPA1L3, PTPRZ1, IRX1, MSANTD3-TMEFF1, RPLP0P6, ZNFX1, CYB5A, PNPO, NKX2-3,
HNRNPH1, IFITM2, SYNE4, RPL10A, BTG2, RPL28, RPL26, BASP1, TOP2A, CCNB2, SMOC1, HAUS7, LHX1, H2AC7, RPS11, ADAM11, IL17RD, RFLNB, SPOCK3, NLRP7, MAFB, AP4M1, SAA2, TPM4, GPSM3,
COLEC11, ADAMTS6, RCAN2, GJA1, STARD4, RPS9, NPPA, LIMCH1, COL14A1, PRDM1, RPS6, PABPC3, CBX3, IRAK1BP1, CMTM7, RNF207, RPS12, RPL11, SFRP5, EDN3, EBF2, RAN, TMEM190, ZBTB16, TBX1,
TPX2, PXDN, SPAG4, MKI67, PCLAF, FOXC1, SLCO3A1, ODAD1, TLX1, RPL13A, ETV1, ADAMTSL1, MARCKS, SNRPD1, LSM2, RPL18, KIF2C, SEMA3C, PSMG4, RPS15A, COL9A2, ALCAM, TMEM256, KIF14, NPM1,
PRRX2, RPL26L1, NCAPG, LYRM7, KCNJ8, WSB1, NR1D2, IGFBP2, VCAN, HSP90AB3P, ISOC1, GCNT1, PDLIM1, HOXB2, CENPH, TST, CCDC125, TTK, TUNAR, NDC80, NACA, CCDC34, RRAD, UBASH3B, PDGFRA,
RPS25, ELL2, RPL29, UBE2C, POLR2M, HSP90AB1, SCN5A, PA2G4, SNRPD2, RPS2, TMSB15A, RPL23, TYW3, TKT, CNTNAP2, RPL34, RPL9, S100A11, RPS7, HNRNPA1L2, PPP1R12B, CHCHD2, LIX1, RPL12, RPS3A,
COL8A1, ANP32B, RPL18A, ACTN3, KCNA5, RPS5, RPL5, SLC27A6, TUBA3C, RPSA2, AHNAK2, CREB5, CORIN, RPL37AP8, RPS20, TRAPPC6A, TUBB, RND3, RPL32, TFPI, RPS23, RPL7A, PTPN11, PABPC1, RPS16,
CRYZ, TMEFF1, ATP5PO, HNRNPA1, UNC5D, CHRNA3, CTHRC1, SGCE, HMGN1, PTMA, CRHBP, PGF, CXCL12, RPS15, KDM1A, SULT6B1, RPS17, RASL12, MIS18BP1, MN1, GRK5, GNG11, ROR2, MYZAP, ATP1A2,
GFRA1, SNRPF, ANGPT1, GNG4, DDIT4, RHOU, RPL19, USP9X, CDCA2, VAMP5, TCEAL8, CCNA2, NRXN3, TTC39C, TCEAL9, MAOA, RPL14, DLK1, THOC6, MEGF10, ASPM, RPLP0, CDK1, BEX3, PDPN,
RPL37A, SUMO2, GABARAP, USP18, SLC16A2, ZAR1L, RPSA, S100A6, CENPU, RPS21, EEF1B2, RPL8, RPL17, DRP2, DUSP4, IRX5, SDHAF4, SH3BGRL3, PRDX1, MND1, TFPI2, CDH11, USP41P, RPS24, H1-3,
GCOM1, TRH, RPL13, BARX2, GYPC, DLGAP5, RPS3, NAV3, TUBA3D, CD24, RPS18, FITM1, ZWILCH, IRX2, SLC44A5, MAD2L1, CHCHD2P9, PCDHGA10, RPL36

Gene set: PMC10156167-elife-86206-supp4.xlsx-KO CM EXONKO-Down-Regulated Genes
Study: PMC10156167
